spindle elongation
Canis lupus familiaris, Gene Ontology annotations

The cell cycle process in which the distance is lengthened between poles of the spindle.

Identifier: GO:0051231
Parent terms: is a microtubule-based process; is a cell cycle process; part of spindle organization; part of nuclear chromosome segregation
Child terms with annotated genes: mitotic spindle elongation (5)
Aspect: biological process
Evidence codes: IBA biological aspect of ancestor; IEA electronic annotation

Genes annotated directly (2):
- KIF4A (kinesin family member 4A): involved in, IBA; IEA
- KIF3B (kinesin family member 3B): involved in, IBA

Genes annotated directly: involved in, IEA (9):
- KIF11 (kinesin family member 11)
- KIF12 (kinesin family member 12)
- KIF20A (kinesin family member 20A)
- KIF20B (kinesin family member 20B)
- KIF21A (kinesin family member 21A)
- KIF21B (kinesin family member 21B)
- KIF22 (kinesin family member 22)
- KIF27 (kinesin family member 27)
- KIF7 (kinesin family member 7)

Further genes annotated to more specific terms (4):
- KIF23 (kinesin family member 23)
- MAP10 (microtubule associated protein 10)
- PRC1 (protein regulator of cytokinesis 1)
- RACGAP1 (Rac GTPase activating protein 1)
